Gene list: enzyme linked receptor protein signaling pathway (GO:0007167)
Species: Caenorhabditis elegans
Database: WormEnrichr library Coexpression Predicted GO Biological Process 2018
Set type: genes predicted for the term from their co-expression with genes already linked to it

Genes (200):
spe-55, K09E4.1, alg-4, K11C4.1, Y116A8C.24, F38E1.3, F59A3.8, C25A8.5, C14C10.1, his-70, ZK666.8, R11E3.1, aqp-3, scrm-6, C14A4.13, F59A6.4, Y38H8A.4, clp-6, spe-17, twk-37, clp-3, snf-2, wht-8, alg-3, T21G5.1,
C50F4.10, T19D12.5, mctp-1, F35C11.3, spe-10, T25B9.4, spe-6, snf-10, R13H9.6, T25B9.5, Y52D5A.2, ncr-2, F32B4.2, W01B6.5, kin-35, F33D11.7, F22B3.8, ZK507.3, B0207.7, W06F12.3, fis-1, hecw-1, D2045.5, gsp-3, cnnm-4,
M05D6.1, F37A4.5, wht-5, C35E7.10, scrm-8, kin-14, kin-5, F26A1.4, C28F5.4, gskl-2, K07A3.3, pck-3, C55C3.4, nape-2, nkb-2, marc-2, tag-314, Y65B4A.9, cysl-4, ttbk-8.2, C10G11.8, tag-191, K06H7.8, spe-41, C05C12.1,
R05H5.4, C02G6.2, kin-24, Y71F9AL.2, F23C8.8, C56A3.8, C27D8.1, spe-15, Y106G6D.4, F26E4.5, T09B4.7, Y47G6A.13, C18H7.4, spe-19, Y39G8C.2, Y69F12A.1, F53C3.1, T05C12.1, ant-1.3, C27A7.5, spe-4, ZK970.8, Y106G6E.1, marc-1, cbs-2,
glo-4, uggt-2, elo-8, T06C10.3, anp-1, spe-12, snf-9, C06A8.6, Y71G12B.27, C33F10.12, M7.7, ZK354.2, spe-21, ZK354.6, spe-5, Y92H12A.2, acdh-8, kmo-2, W02B12.12, ant-1.4, kin-26, ZK507.1, H05L14.1, cnnm-5, abt-1,
catp-4, B0218.5, T05F1.8, cyn-2, mib-1, R10D12.10, F36H12.9, snf-7, spe-8, glna-3, mps-3, ZC581.7, ZK596.2, frk-1, dhhc-12, C28A5.6, T11F8.4, F23C8.7, F21F3.2, rnh-1.1, F41G3.5, kin-21, C55B7.10, msp-38, scrm-7,
tank-1, gcy-12, elo-7, msp-77, W03A5.1, ttbk-8.1, wht-4, gsp-4, F56F4.3, cdc-25.4, C03C10.2, F57B9.8, D2024.1, C56G2.5, W03G9.5, C27D6.11, ZK622.1, snf-5, B0524.2, cpb-2, ZK1251.3, C08F8.6, sulp-6, fer-1, hcp-2,
K09B11.5, ttbk-2.1, rpn-6.2, T15B12.2, acl-13, tag-344, gcy-2, C34B2.3, abt-5, wht-6, F25F2.1, F26A1.3, scrm-5, Y43C5B.2, cyc-2.2, ZK945.8, ZC581.2, cpb-1, C09D4.3, Y69E1A.3, fog-3, ttbk-2.2, C49C8.1, T05A7.6, dot-1.3
